Organism: Homo sapiens
Source: ChEA3 tissue library, upper GI
Content: genes co-expressed with the factor in samples of this tissue

Co-expressed genes (299):
PDPR RPL41P2 CCL27 KCNJ12 PRIM2 HLA-DPB2 ENTPD3 ENHO RP4-777O23.3 MAPK8IP1 CCDC183 RP11-231C14.6 FXYD6-FXYD2 DFFBP1 R3HDM2 HCRT USP9YP13 PPP1R17 RP11-815J4.6 TMEM121B RP11-248C1.3 TEN1 SP140 ZNF137P TMEM52B
RP11-451M19.2 PLEKHA2 ZNF410 STRIP1 RP11-458D21.5 PDZK1 TAF1 CADM3 RP11-346J10.2 SERHL2 LANCL3 IQANK1 BMS1P1 RP11-1280N14.3 LRRC37A15P RP11-727A23.1 CHST4 RP11-106M3.2 BP-2189O9.2 ATP5F1BP1 ANXA2R SLC30A5 BMS1P2 SELENON PMM2
ARSL CD99P1 PARGP1 LGALS9C CSPG4P13 FMNL1 CTB-75G16.1 DRICH1 PTPRQ RP11-632K20.2 ST3GAL1P1 TRGV3 RP11-119D9.4 MTX1 RP11-1223D19.1 OAS1 RP11-419C5.2 HCG4P7 HNRNPA1P7 ANKRD18EP RP13-210D15.9 ANOS2P CD101 TAP1 KRT8P46
ULK4P2 VXN MARCHF1 HCG9P5 ZBTB32 AC007875.2 AC004381.8 SPDYE2B CRP MT1M PCBP3 RP11-553K23.2 KCNN2 NDUFV2P1 CSPG4P11 RP11-551L14.8 SPDYE18 ZBTB45P1 IGHJ2 HMGN2P38 PKD1L3 TSLP RP11-578O24.2 NBEAP3 LGALS9B
IFNWP19 ENPP7P2 FAM91A3P PCBP2 CCNF GS1-114I9.3 API5 RNASE2 SLC45A4 DUXAP9 ASS1P1 CEND1 SPDYE2 RP5-1065J22.4 RBBP4P1 TRIM17 RP11-403I13.4 BMS1P7 AC093724.2 RP11-322E11.6 AC068279.3 RP11-343C2.9 PPP1R9B RP11-123K3.4 RP11-55J15.2
RP11-262H14.11 FAM91A1 TP53TG3D DUXAP8 FAM238A CCPG1 NLRP3P1 CTD-2313N18.7 POLDIP2 RP11-506B6.7 RNF2P1 RP11-23J9.7 SPTLC1P1 RP11-50E11.2 ANTXRL MRPL35P3 TRGV2 RP3-465N24.5 ERICH6B LILRA4 RPL23AP1 SERTM2 IGHE TUBA3D AP005242.1
BMS1P3 BEND3P3 RAET1G RP11-73B2.6 AC027682.1 KRTAP5-2 SIGLEC22P RP11-141C7.2 SAA2-SAA4 HMGN2P27 HPD CDRT15P1 HHATL SAA4 PDZK1P1 RP3-511B24.5 CTD-2547E10.6 CACNA1S RP11-274B21.13 NBPF7P MAGEB17 RP11-495P10.10 TSSK2 RP11-84A14.6 DDIT4L
TTN AQP2 AC090958.5 XXBAC-BPG32J3.20 PRSS51 TUBA3E SCN8A C3orf85 RP11-392E22.5 GS1-259H13.13 RP11-100G15.12 PCED1B AL450992.6 RP11-184J23.2 RP11-723O4.3 CTD-2285G11.1 CLDN34 RP11-274B21.2 ZBED1 RP11-403I13.9 OR2C3 CPSF1P1 RP11-346M5.1 RP11-402G3.3 PPP1R2P1
PPP1R2 XXBAC-BPG181B23.6 RP11-1036E20.7 ANKRD18CP OR5BK1P AC010642.2 RP11-359H3.1 RP11-369J21.13 ANKRD20A17P ACOT6 RP11-69H7.2 TSSK1B CH17-478G19.2 RP11-141C7.5 IL9RP3 RP11-1221G12.2 OR8T1P CYP4A26P KRT18P7 PGBD4P3 TRGV4 AC007272.3 IGKJ2 CATSPERZ CTC-250P20.2
IFITM4P EIF4BP6 WHR1B DPPA2P4 MED28P7 RP11-23J9.6 AF001550.9 GPR79P RP11-508N22.9 TMSB4XP6 OVCA2 UBE2L2 OR7E28P TRGV1 TRBV27 MYBPC1 LDC1P RBMY2BP AP002884.2 RP11-403P17.5 AC003958.1 KRT41P ANTXRLP1 AC096579.13 NBPF5P
IGHGP OOSP1 BMS1P21 SAA1 IGKJ1 RP11-96A1.4 RP11-15B24.3 RP11-885B4.2 UBE2L4 CYP2G1P RP11-702H23.2 SLCO5A1 OR6E1P RP11-192N10.2 OR10Y1P RP11-193F5.4 ZNF705EP GAPDHS RP11-690I21.3 AC131097.4 RP11-58C22.1 MT1DP AC018804.6 PCBP2P1 AC114737.3
AGAP13P C3orf86P PARP4P3 CA3 GCSHP3 RP11-303G3.6 RP5-1173I20.1 IMPA1P1 RP11-404P21.9 ORM1 AC010547.9 HSFY2 DEFB109B C5orf67 RP11-645C24.4 PDPK2P FAM25BP BPIFB9P OR5BT1P REG3G LDHAL6B RP11-119F19.4 AC012501.3 VWFP1

Transcription factor: ZNF468 (zinc finger protein 468)
